Organism: Mus musculus
Source: Enrichr library Allen Brain Atlas
Set type: genes expressed above or below the brain average in a brain structure
Resource: http://www.brain-map.org/

Up-regulated or higher (301):
Abhd14a, Abl1, Adrb1, Akap7, Alx1, Ankrd34a, Antxr2, Aoah, Apbb1, Arfrp1, Arhgap1, Arhgap32, Arhgap6, Arl13b, Arl4d, Asf1a, Atf1, Atf7, Atp12a, Atpaf2, Baz1a, Bcl2l14, Bcor, Bdnf, Bmpr1b,
Bmx, Bpifb2, Bpifb3, Bst1, C11ORF65, C17ORF53, C1qtnf7, C21ORF2, C2ORF49, C2ORF70, C2ORF80, C9ORF116, Camk1g, Camp, Capn10, Caprin2, Cbr3, Ccbe1, Ccdc159, Ccdc59, Ccdc90b, Ccn1, Ccnt1, Cd209b, Cd300ld,
Cd3g, Cdh19, Cdkl5, Cdkn1a, Cer1, Cfap251, Cggbp1, CLEC18B, Cln6, Clock, Cnot3, Crybb1, Cux2, CXORF56, Cyb5r2, Dach2, Dact2, Dctn6, DEFB116, Dhh, Hrh2, Dio2, Dtl, Dusp6, Ebi3,
Efna5, Egln1, Egr1, Egr2, Eif1ad, Elovl2, Engase, Etv2, Exoc5, Exosc10, Fadd, Fbxl12, Fbxo41, Fgf23, Fgf5, Fgf6, Fgf8, Fgfbp3, Fos, Fosb, Foxo3, Fpgt, Frmd6, Frs2, Fst,
Fzd1, Fzd9, Gadd45b, Gadd45g, Gapdh, Gins2, Glt8d2, Gpa33, Gpr33, Gria4, Gsc2, Hacd2, Hdhd5, Hes5, Hhipl1, Hmgcr, Hoxb4, Hoxc12, Hrh1, Ibsp, Ifna4, Il17a, Il17ra, Iqcf5, Irs2,
Jpt2, Jsrp1, Kcna6, Kcnb1, Kcnb2, Kcne3, Kcnh3, Kcnq5, Kctd15, Khsrp, KIAA1244, Klrg2, Krt79, Lgals4, Lingo2, Lipg, LOC100129924, LOC102723903, Lrrtm2, Lsm6, Ltk, Mapk4, Mertk, Mmgt1, Mras,
Mrps34, Mtpn, Mylk3, Nadk, Naif1, Nalf1, Naxe, Ncoa5, Nectin1, Nectin3, Nemp1, Neurog1, Nfix, Nhej1, Nherf4, Nlrp2, Nmd3, Nptx2, Nr0b1, Nr4a1, Nr4a3, Nr5a1, Nup160, Opn1sw, Or14j1,
Or52b4, Pak5, Pak6, Papolg, Pcdhb4, Pcsk1, Pdp1, Per1, Pigh, Pign, Pik3cg, Pim3, Plekha4, Ppat, Ppfibp2, Ppp1r3f, Prag1, Prex1, Prr16, Prr3, Psmc3ip, Ptgfrn, Ptgs2, Ptn, Ptpn23,
Ptpn5, R3hdm2, Rab11fip4, Rab3d, Raph1, Rdh12, Rdm1, REG1B, Rflnb, Rgmb, Rgs4, Rgs9bp, Rhbdl3, Rhoc, Rnf169, Rnf214, Rundc1, S1pr4, Safb, Scel, Sec11a, Senp1, Septin1, Septin8, Sfxn3,
Sgk2, Sgsm1, Sh2b2, Sil1, Slc30a1, Slc39a8, Slc46a1, Slc9a5, Slc9a9, Slx4, Smchd1, Smpd1, Smpdl3b, Smtnl1, Smyd1, Snap29, Snx14, Sox17, Sox18, Spag5, Spata25, Spats2l, Spred1, Srpk3, Stard8,
Stk40, Susd4, Susd5, Syn1, Sypl2, Syt8, Tacr2, Taf4b, Tg, Tgfbr1, Tgm4, Tiparp, Tmem132d, Tmem59, Tmem82, Tmem86b, Tnfrsf13b, Tnfrsf18, Tnfrsf19, Tnrc18, Tra2a, Trib1, Trim47, Tsga10, Tsga10ip,
Ttc13, Ttc21b, Ttll11, Txlnb, Ubtd2, Unc45a, Upk2, Vil1, Vps13a, Vps37d, Wdr54, Wdr82, Wdr83, Wnt10a, Xab2, Ywhaz, Zbtb45, Zdhhc16, Zfand3, Zfp281, Zfp74, Zfp771, Zic4, Zkscan14, ZNF471,
ZNF558

Down-regulated or lower (300):
Aaas, Abcc6, Abhd3, Acaa2, Ache, Acmsd, Acss3, Adam28, Adamts12, Adamts5, Akap8, Akr1d1, Aldoc, Als2, Ampd3, Ankrd22, Ankrd55, Apex2, Aqp4, Arhgef10, Arhgef16, Arl2, Arrdc3, Asb15, Asnsd1,
Aspa, Atg4a, Atic, Atp13a4, Atp1a2, B3galt5, Bbox1, Bnipl, Bzw1, C16ORF62, C17ORF74, C19ORF24, C19ORF81, C1ORF115, C1ORF53, C4ORF26, C4ORF33, C8ORF37, C9ORF85, Ca14, Ca2, Cab39l, Cacna2d2, Calr3, Capza1,
Capza3, Carhsp1, Catsper3, Ccl28, Cct2, Cd5l, Cd69, Cd74, Cdh18, Cdh5, Cdk18, Cdk5, Cdkal1, Cdrt4, Chst2, CLCA4, Cldn11, Clhc1, Clvs2, Cmtm5, Cndp1, Cnn1, Cntn2, Col11a1, Col5a2,
Cryab, Crygs, Ctnna3, CYP2J2, D2hgdh, Daam2, Dbi, Dck, Cr2, Dennd5a, Dgka, Dhx35, Dlk1, Dnaja4, Dpysl3, Drd5, Edem1, Ehd2, Eif2ak1, Elmo3, Elovl5, Enkur, Entpd2, Entpd5, Ephb1,
Ercc6l, Fa2h, Fah, Fahd1, Fblim1, Fbxl21, Fgd6, Fgfr1, Fpgs, Frmd4b, Galnt1, Gatm, Gc, Gfap, Gfra1, Gjb1, Gjc3, Glb1l3, Glo1, Gltp, Gmds, Gpn3, Gpr37, Gpr62, Gsn,
H1f8, Hcn3, Heatr5b, Hmga1, Hopx, Hs6st2, Htr2c, Idh2, Ifrd2, Ift52, Inpp4b, Isyna1, Itga10, Itga2b, Itpk1, Kank4, Kcne4, Kcnk7, Kctd9, Klhl5, Krt17, Krtcap2, Lamb2, Lgals8, LOC730159,
Lpar1, Lrrc46, Lrrc63, Lsm10, Lsp1, Lss, Lyzl1, Map2k6, Ebf3, Mdc1, Mepce, Mgarp, Mmp9, Mmut, Mog, Mpnd, Mag, Mtss1, Mvk, Ncam1, Nde1, Ndrg1, Ndufaf1, Ndufs3, Nlrp9b,
Npc1, Npr2, Nrap, Nsf, Nudt1, Olfml1, Oprm1, Or11h6, Or1n2, Or4c3, Or4m1, Osbpl9, P2ry10, P4ha2, Pate2, Pbx3, Pcbp3, Pcmtd1, Pdik1l, Pdlim2, Peli2, Pgm1, Pigp, Pigv, Pkd2l2,
Pla2g6, Plaat5, Plekhh1, Plekhn1, Plk3, Poc1b, Ppcs, Ppih, Ppip5k2, Prdm11, Prelid3b, Prr18, Ptgds, Ptgr2, Qdpr, Qki, Qprt, Radil, Rasgrp3, Rbm4, Reg4, Rfk, Rftn1, Rfxank, Rgs3,
Rhbdf2, Rimkla, Riok1, Rnf13, Rnf151, Rpl18a, Rpl30, Samhd1, Scpep1, Sec24d, Selenop, Sema3d, Septin4, SERPINB1, Sgpp1, Sh3kbp1, Sigirr, Slc16a9, Slc17a6, Slc25a24, Slc26a11, Slc26a2, Slc33a1, Slc4a2, Slc5a3,
Slc6a11, Slc6a13, Slc6a9, Slc8a3, Slfnl1, Smoc1, Sms, Snx20, Sox13, Sox5, Spr, Srbd1, St8sia1, Tas1r2, Tbxas1, Me1, Tcf15, Tmem150c, Tmem186, Tmem38b, Tmem53, Tmem63a, Tmpo, Tnk1, Tnni1,
Top3b, Tppp3, Traf3ip2, Tslp, Tspan33, Tspan4, Ttll4, Tube1, Twsg1, Txndc5, Ugt2b5, Usp54, Vdac3, Vps50, Vtn, Wdr27, Zbtb20, Zdhhc3, Zfp423, Zfp474, Zfp618, Zfp687, ZNF648, Zng1, Zup1

Gene set: Anteromedial visual area, layer 4
